vitamin A import into cell
Rattus norvegicus, Gene Ontology annotations

The directed movement of vitamin A from outside of a cell, across the plasma membrane and into the cytosol. Vitamin A is any of several retinoid derivatives of beta-carotene, primarily retinol, retinal, or retinoic acid.

Identifier: GO:0071939
Synonyms: vitamin A uptake
Parent terms: is a vitamin transmembrane transport; is a vitamin A transport; is a import into cell; is a lipid import into cell
Aspect: biological process
Evidence codes: ISO sequence orthology

Genes annotated directly (2):
- Rbp4 (retinol binding protein 4): acts upstream of or within, ISO
- Stra6l (STRA6-like): acts upstream of or within, ISO
